# MEOX2 (mesenchyme homeobox 2)

Organism: Homo sapiens
Source: ChEA3 tissue library, prostate
Content: genes co-expressed with the factor in samples of this tissue

Co-expressed genes (300):
HK3 TRBV19 TREM1 LY6G6F TRIM10 SMCO1 NCF1C AL672296.1 RP11-116B13.1 TRIM15 TREML1 NCR3 NAT8 PRKAG3 LST1 GIMAP1-GIMAP5 ABC7-481722F1.1 DOK2 TREML4 TRBV6-5 ITLN1 RP11-652G5.2 GAPDHP42 AC008592.3 RPL21P44
SOFU1 CTC-224D3.1 RHAG DEFA8P TSPO2 FAM162B NCF1B GPSM3 GYPA MED28P8 ACTBP8 MYOM2 CLEC5A TXLNB LTA THEMIS YBX1P4 NCF1 DUSP26 LTB GPR25 TRBV29-1 SPTA1 TRBV20-1 APOBEC2
ANK1 CLCN1 MYL3 MUSTN1 HSPA8P15 BHLHE22 ARPP21 OR10AC1 PAQR9 ANKRD23 OTOF RP11-210H10__A.1 TAGAP DCDC2C AF228730.8 MEIKIN ASB10 RP11-532F6.2 CTD-2367A17.1 PCARE ARMH2 MTCO2P33 NOX3 TNNC1 TRBV4-3
TRBV7-3 LMOD2 HIGD1AP11 AC055733.1 FERD3L TRBV6-1 ACTA1 TRBV6-6 TRBV6-4 RP11-96A1.4 RP1-229K20.5 RP11-89M20.1 TMEM244 MYL1 RP11-134G8.2 TRBV21-1 RP11-114M5.3 DEFT1P2 TRBV7-4 RP11-554D15.2 OR5K2 TRBJ2-2 AKR1D1P1 PPDPFL RP11-451G4.2
TRBJ2-2P HJV OR6N1 PPP1R3A XIRP2 RP11-513O17.1 PF4V1 HSPB3 KLHL41 GLULP5 TRBV4-1 PPP1R17 VGLL2 SMYD1 TRBJ2-6 TRBV11-1 LINC03043 MYOZ2 OR6K4P TNNI1 CETN4P RP11-365F18.1 DGAT2L7P RTP2 TRIM60P17
KLHL40 RPL32P9 DCANP1 TRBV5-1 PTCRA ZSWIM2 HMGCLL1 AC008427.2 RP3-391O22.1 GS1-388B5.1 CASQ1 PPBP GSTA6P AC018735.1 FHL5 TBXT MIX23P1 CD36 MYOT TRBV3-1 RP11-402J7.2 AC080125.1 AC073850.6 PXT1 SLC35D3
GYPC CLEC2L HAUS1P1 TINAG RP1-302G2.5 TRDN RP11-815N9.2 LHX8 RP11-766F14.2 RP11-541H12.1 TREML3P CKMT2 PF4 KRT8P13 CTD-2186M15.1 CHRNA6 C6orf58 AF224669.3 AC096582.9 LINC00265-2P CACNA1S MYOZ3 MYOC CCL26 LEP
PRPH2 RP11-611L7.2 ABHD17AP3 CAV3 IP6K3 CD200R1L NME8 AOAH RP3-347M6.1 BP-2171C21.5 FBXO40 ASB5 TRBV30 TNFRSF10C AL121578.7 PAX3 WI2-1896O14.1 HNRNPA1P21 TIMP4 RP11-329A14.1 P2RY13 YIPF7 TRIM54 TRIM55 CCR8
CICP3 AC011380.8 RP11-1081K18.1 TMCC2 H4C12 BNIP3P11 TAFA1 FABP3 TRIM50 CNN2P9 ACTN2 TMOD4 RP4-756H11.5 RP5-966M1.4 UGT3A2 DMTN NT5DC4 LRRC53 RP11-59O2.1 AC019206.1 RPS26P3 CLEC3B KLHL31 STX11 RP11-528A10.1
TACR3 NKAIN2 RP11-252I14.2 TRAT1 PROK2 FKBP6 GPR15 KLF14 AK3P3 HHATL AIF1 MICD RP1-199J3.5 PLEK VNN2 CALCR TPT1P5 DOK3 PRRT4 CLDN22 RP3-525L6.2 CXCR2 RP1-131F15.2 RP11-379K17.5 MYO1G
RP11-460N20.7 XCL2 TMEM151B ALG1L13P CXCR1 LRIT3 AC005682.6 RAB44 PLN SPHAR CMYA5 CAMP YWHAEP5 GZMA RP4-814D15.2 GIMAP7 HCLS1 WBP1LP2 HS3ST5 KCNH7 MUC22 MGAM RPSAP15 IL4 RNF133
INTS4P2 RP11-411B10.4 LY6G6D RP11-251G23.2 GNRH1 XIRP1 PILRA TREML2 SELL NCF2 CRIP3 MTLN CD48 GPR150 CYP21A2 SPHKAP LRRC3B LMX1A SNCA CRYGN RP1-179N16.3 RP11-521C10.1 S100A1 RP11-427P5.3 CLIC5
